Elevated expression in thyroid gland (tissue)
Homo sapiens, Human Protein Atlas

Genes (176):
- ADGRG1: (tissue enhanced, 202.1 nTPM)
- ADM2: (tissue enhanced, 10.8 nTPM)
- AFAP1L2: (tissue enhanced, 77.0 nTPM)
- ALKAL1 (ALK and LTK ligand 1): (tissue enhanced, 2.2 nTPM)
- ARG2: (tissue enhanced, 97.9 nTPM)
- ATP13A4: (tissue enhanced, 48.9 nTPM)
- ATP8A1 (ATPase phospholipid transporting 8A1): (tissue enhanced, 37.1 nTPM)
- BMP7: (tissue enhanced, 43.0 nTPM)
- BMP8A: (tissue enriched, 85.9 nTPM)
- C16orf89: (tissue enhanced, 214.5 nTPM)
- CACNA1I: (tissue enhanced, 5.1 nTPM)
- CALCA: (group enriched, 146.0 nTPM)
- CALCB: (group enriched, 19.3 nTPM)
- CD24: (tissue enhanced, 1527.8 nTPM)
- CLDN3: (tissue enhanced, 110.9 nTPM)
- CLIC3: (group enriched, 149.0 nTPM)
- CNMD: (group enriched, 3.1 nTPM)
- CNTN5: (tissue enhanced, 1.8 nTPM)
- CNTN6: (tissue enhanced, 9.0 nTPM)
- COL23A1: (tissue enriched, 18.8 nTPM)
- CPQ: (tissue enhanced, 212.0 nTPM)
- CRABP1: (tissue enhanced, 162.5 nTPM)
- CRYBG3: (tissue enhanced, 25.0 nTPM)
- CRYGN (crystallin gamma N): (tissue enriched, 15.3 nTPM)
- CSGALNACT1: (tissue enhanced, 70.7 nTPM)
- CTAGE8: (tissue enhanced, 4.8 nTPM)
- CTSB: (tissue enhanced, 991.2 nTPM)
- CYP27B1: (tissue enhanced, 5.3 nTPM)
- DAPK2: (tissue enhanced, 39.7 nTPM)
- DGKI: (tissue enhanced, 14.9 nTPM)
- DIO1: (group enriched, 243.4 nTPM)
- DIO2 (iodothyronine deiodinase 2): (tissue enhanced, 332.6 nTPM)
- DRC11: (tissue enhanced, 18.0 nTPM)
- DUOX2 (dual oxidase 2): (tissue enhanced, 70.8 nTPM)
- DUOXA1: (tissue enhanced, 78.9 nTPM)
- EGR2: (tissue enhanced, 114.5 nTPM)
- ENSG00000206549: (tissue enhanced, 5.1 nTPM)
- ENTREP1: (tissue enhanced, 50.3 nTPM)
- ERFE: (tissue enhanced, 23.1 nTPM)
- ESM1: (tissue enhanced, 16.2 nTPM)
- EXOC3L2: (tissue enhanced, 18.1 nTPM)
- F2RL3: (tissue enhanced, 19.3 nTPM)
- FAM167A: (tissue enhanced, 49.9 nTPM)
- FCGBP: (tissue enhanced, 93.6 nTPM)
- FHDC1: (tissue enhanced, 14.7 nTPM)
- FNDC1: (tissue enhanced, 19.0 nTPM)
- FOXE1 (forkhead box E1): (tissue enriched, 182.0 nTPM)
- FRAS1: (tissue enhanced, 11.2 nTPM)
- FREM2: (tissue enhanced, 4.6 nTPM)
- FRMPD3: (tissue enhanced, 2.6 nTPM)
- GAL3ST3: (tissue enhanced, 12.4 nTPM)
- GCNT1: (group enriched, 20.2 nTPM)
- GFRA2: (tissue enhanced, 8.2 nTPM)
- GFRA4: (tissue enhanced, 1.0 nTPM)
- GGTLC3: (group enriched, 8.2 nTPM)
- GLIS3: (tissue enhanced, 14.0 nTPM)
- GOLGA8M (golgin A8 family member M): (tissue enhanced, 21.1 nTPM)
- GOLGA8Q (golgin A8 family member Q): (tissue enhanced, 16.0 nTPM)
- HHEX (hematopoietically expressed homeobox): (tissue enhanced, 97.2 nTPM)
- HHIPL2: (tissue enhanced, 1.9 nTPM)
- HRK: (group enriched, 3.6 nTPM)
- HSP90B1: (tissue enhanced, 1322.6 nTPM)
- ID4: (tissue enhanced, 257.6 nTPM)
- IGFBPL1: (tissue enhanced, 15.5 nTPM)
- IGHE: (tissue enhanced, 2.5 nTPM)
- INPP5J: (tissue enhanced, 191.9 nTPM)
- IPCEF1: (group enriched, 34.0 nTPM)
- ISM1: (tissue enhanced, 34.9 nTPM)
- ITGB3: (tissue enhanced, 52.7 nTPM)
- IYD: (tissue enriched, 442.1 nTPM)
- KCNC3 (potassium voltage-gated channel subfamily C member 3): (tissue enhanced, 39.3 nTPM)
- KCNJ15: (tissue enhanced, 121.2 nTPM)
- KCNJ16: (group enriched, 130.4 nTPM)
- KCNQ5: (group enriched, 4.1 nTPM)
- KHDRBS2: (tissue enhanced, 3.8 nTPM)
- KLHL14: (tissue enhanced, 12.9 nTPM)
- KLRG2: (tissue enhanced, 3.8 nTPM)
- KNSTRN: (tissue enhanced, 51.2 nTPM)
- KRT7: (tissue enhanced, 405.5 nTPM)
- LIPG (lipase G, endothelial type): (group enriched, 226.7 nTPM)
- LPCAT2: (tissue enhanced, 80.8 nTPM)
- LRP1B: (tissue enhanced, 5.3 nTPM)
- LRP8: (tissue enhanced, 38.8 nTPM)
- LRRN3 (leucine rich repeat neuronal 3): (tissue enhanced, 18.3 nTPM)
- MARVELD2: (tissue enhanced, 14.6 nTPM)
- MEI4: (tissue enhanced, 2.0 nTPM)
- MGAT4C: (tissue enhanced, 5.1 nTPM)
- MLNR: (tissue enhanced, 1.6 nTPM)
- MNMIP1: (tissue enhanced, 32.8 nTPM)
- MPPED2: (tissue enhanced, 23.0 nTPM)
- MROH1: (tissue enhanced, 46.1 nTPM)
- MROH2A: (tissue enhanced, 1.5 nTPM)
- MT1F: (tissue enhanced, 1106.9 nTPM)
- MT1G: (tissue enhanced, 2684.8 nTPM)
- NAT16: (group enriched, 1.6 nTPM)
- NKX2-1: (group enriched, 162.9 nTPM)
- NKX6-1: (group enriched, 3.0 nTPM)
- NPNT: (tissue enhanced, 224.8 nTPM)
- NTRK2: (tissue enhanced, 118.0 nTPM)
- OCLN: (tissue enhanced, 29.4 nTPM)
- OR2A1: (tissue enhanced, 1.1 nTPM)
- OR2A42: (tissue enhanced, 1.3 nTPM)
- OR2T8: (tissue enhanced, 1.0 nTPM)
- OR2W3: (tissue enhanced, 5.9 nTPM)
- OTOS: (group enriched, 41.0 nTPM)
- PAX8: (group enriched, 537.2 nTPM)
- PBX4: (tissue enhanced, 3.6 nTPM)
- PCSK2: (tissue enhanced, 54.2 nTPM)
- PDE1A: (tissue enhanced, 40.1 nTPM)
- PDE8B: (tissue enriched, 116.7 nTPM); (tissue enhanced, 11.7 nTPM)
- PDIA3: (tissue enhanced, 292.0 nTPM)
- PKHD1L1: (tissue enhanced, 61.4 nTPM)
- PLA2R1 (phospholipase A2 receptor 1): (tissue enhanced, 39.3 nTPM)
- PLEKHH1: (tissue enhanced, 35.4 nTPM)
- PLVAP: (tissue enhanced, 419.4 nTPM)
- PPP1R14C: (tissue enhanced, 55.0 nTPM)
- PRAG1: (tissue enhanced, 22.0 nTPM)
- PRKX: (tissue enhanced, 31.6 nTPM)
- PRSS50: (group enriched, 17.4 nTPM)
- PRTG: (tissue enhanced, 10.0 nTPM)
- RAP1GAP: (tissue enhanced, 150.3 nTPM)
- RGL3: (tissue enhanced, 61.9 nTPM)
- RGS16 (regulator of G protein signaling 16): (tissue enhanced, 97.0 nTPM)
- RHPN1: (tissue enhanced, 19.4 nTPM)
- RTN4RL2: (group enriched, 28.5 nTPM)
- S100A5: (tissue enhanced, 2.9 nTPM)
- SALL4: (tissue enhanced, 5.6 nTPM)
- SCUBE3: (group enriched, 25.9 nTPM)
- SCX: (tissue enhanced, 32.2 nTPM)
- SDC2: (tissue enhanced, 397.8 nTPM)
- SEMA3D: (group enriched, 33.1 nTPM)
- SHISA2: (tissue enhanced, 19.7 nTPM)
- SLC12A8: (tissue enhanced, 21.0 nTPM)
- SLC25A29: (tissue enhanced, 407.2 nTPM)
- SLC26A4: (tissue enriched, 247.4 nTPM)
- SLC26A7: (tissue enriched, 310.2 nTPM)
- SLC39A10: (tissue enhanced, 45.2 nTPM)
- SLC4A11: (group enriched, 74.6 nTPM)
- SLC4A5: (group enriched, 25.0 nTPM)
- SLC5A8: (group enriched, 14.6 nTPM)
- SMAD9: (tissue enhanced, 36.2 nTPM)
- SNX22: (tissue enhanced, 36.2 nTPM)
- SORCS1: (tissue enhanced, 10.1 nTPM)
- SORD: (tissue enhanced, 99.8 nTPM)
- SPRING1: (tissue enhanced, 35.0 nTPM)
- ST6GAL2: (group enriched, 27.2 nTPM)
- STK32A: (tissue enhanced, 8.1 nTPM)
- STXBP5L: (tissue enhanced, 7.1 nTPM)
- SYT14: (tissue enhanced, 5.8 nTPM)
- TBL1Y: (tissue enhanced, 1.8 nTPM)
- TBX22: (group enriched, 4.5 nTPM)
- TCERG1L: (tissue enhanced, 14.0 nTPM)
- TFF3: (group enriched, 558.7 nTPM)
- TG: (tissue enriched, 8743.8 nTPM)
- TLE6: (tissue enhanced, 7.5 nTPM)
- TMEM171: (group enriched, 29.2 nTPM)
- TMEM267: (tissue enhanced, 35.7 nTPM)
- TNFRSF11B (TNF receptor superfamily member 11b): (group enriched, 95.4 nTPM)
- TPMT: (tissue enhanced, 72.0 nTPM)
- TPO (thyroid peroxidase): (tissue enriched, 1387.6 nTPM)
- TRIM58: (group enriched, 14.2 nTPM)
- TRMT9B: (group enriched, 31.5 nTPM)
- TSHR: (tissue enriched, 257.0 nTPM)
- UNC5C: (tissue enhanced, 11.1 nTPM)
- VWDE (von Willebrand factor D and EGF domains): (tissue enhanced, 2.9 nTPM)
- WDR72: (tissue enhanced, 54.3 nTPM)
- WDR86: (tissue enhanced, 27.6 nTPM)
- ZBED2 (zinc finger BED-type containing 2): (tissue enhanced, 66.5 nTPM)
- ZMAT4: (group enriched, 15.3 nTPM)
- ZNF114: (tissue enhanced, 5.4 nTPM)
- ZNF486: (tissue enhanced, 32.4 nTPM)
- ZNF571: (tissue enhanced, 72.7 nTPM)
- ZNF714: (tissue enhanced, 13.4 nTPM)
- ZNF737 (zinc finger protein 737): (tissue enhanced, 35.6 nTPM)
- ZNF804B (zinc finger protein 804B): (tissue enriched, 3.7 nTPM)
- ZYG11A: (tissue enhanced, 2.2 nTPM)
